microRNA set: negative regulation of endodermal cell differentiation
Species: Homo sapiens
Database: miEAA, miRPathDB GO Biological process mature

microRNAs (2):
hsa-miR-29b-3p, hsa-miR-143-3p
